PMC6288489-fcell-06-00164.nxml--MSC Potency Markers MSC
Homo sapiens, Enrichr library Rummagene transcription factors

Study: PMC6288489
Set type: gene sets mined from supplementary tables of open-access papers
Resource: https://rummagene.com/

Genes (24):
- CD14 (CD14 molecule)
- CD79A (CD79a molecule)
- FZD9 (frizzled class receptor 9)
- NES (nestin)
- EFEMP1 (EGF-like fibulin extracellular matrix protein 1)
- HLA-DRB3 (major histocompatibility complex, class II, DR beta 3)
- CDH13 (cadherin 13)
- CD34 (CD34 molecule)
- HLA-DRB5 (major histocompatibility complex, class II, DR beta 5)
- HLA-DRB4 (major histocompatibility complex, class II, DR beta 4)
- CD44 (CD44 molecule (IN blood group))
- ARHGAP20 (Rho GTPase activating protein 20)
- NGFR (nerve growth factor receptor)
- NANOGP8 (Nanog homeobox retrogene P8)
- TWIST2 (twist family bHLH transcription factor 2)
- NANOG (Nanog homeobox)
- JAG1 (jagged canonical Notch ligand 1)
- HLA-DRB1 (major histocompatibility complex, class II, DR beta 1)
- SLIT2 (slit guidance ligand 2)
- NANOGP1 (Nanog homeobox pseudogene 1)
- TNFRSF21 (TNF receptor superfamily member 21)
- HLA-DRA (major histocompatibility complex, class II, DR alpha)
- SOX2 (SRY-box transcription factor 2)
- TWIST1 (twist family bHLH transcription factor 1)
